Organism: Homo sapiens
Source: TransmiR v3, ChIP-seq

Level 1: binding at a predicted promoter (42):
- hsa-let-7a-1
- hsa-let-7d
- hsa-let-7f-1
- hsa-mir-10394
- hsa-mir-12136
- hsa-mir-30b
- hsa-mir-30d
- hsa-mir-3159
- hsa-mir-3196
- hsa-mir-3198-2
- hsa-mir-33b
- hsa-mir-3614
- hsa-mir-3912
- hsa-mir-3919
- hsa-mir-3978
- hsa-mir-4258
- hsa-mir-4304
- hsa-mir-4496
- hsa-mir-4521
- hsa-mir-4530
- hsa-mir-4663
- hsa-mir-4669
- hsa-mir-4672
- hsa-mir-4754
- hsa-mir-4793
- hsa-mir-4796
- hsa-mir-568
- hsa-mir-5690
- hsa-mir-570
- hsa-mir-582
- hsa-mir-589
- hsa-mir-652
- hsa-mir-6717
- hsa-mir-6762
- hsa-mir-6773
- hsa-mir-6777
- hsa-mir-6782
- hsa-mir-6799
- hsa-mir-6832
- hsa-mir-6883
- hsa-mir-92b
- hsa-mir-9898

Level 2: binding at a promoter supported by high-throughput data (11):
- hsa-mir-99b
- hsa-mir-5047
- hsa-mir-6797
- hsa-mir-125a
- hsa-mir-6757
- hsa-let-7e
- hsa-mir-711
- hsa-mir-4506
- hsa-mir-22
- hsa-mir-4485
- hsa-mir-3064

Transcription factor: UBR5 (ubiquitin protein ligase E3 component n-recognin 5)
